Organism: Mus musculus
Source: MouseCyc, ConsensusPathDB

Genes (5):
Alad, Alas1, Alas2, Hmbs, Uros

Pathway: tetrapyrrole biosynthesis II
